Organism: Danio rerio
Source: Alliance of Genome Resources curated wild-type expression
Aspect: zebrafish anatomy

Genes expressed here (34):
- cacna1da (calcium voltage-gated channel subunit alpha1 Da): (Larval:Day 4, immunohistochemistry) PMID:21350006
- ctbp2a (C-terminal binding protein 2a): (Larval:Day 5, expression assay) PMID:26593130
- eya1 (EYA transcriptional coactivator and phosphatase 1): (Hatching:Long-pec, RNA in situ) PMID:24358375
- anos1a (anosmin 1a): (Larval:Protruding-mouth, immunohistochemistry) PMID:18585376; (Larval:Day 5, immunohistochemistry) PMID:18585376
- tnfsf10l3 (tumor necrosis factor (ligand) superfamily, member 10 like 3): (Hatching:Long-pec, RNA in situ) PMID:16888647
- myo7aa (myosin VIIAa): (Larval:Day 5, RNA in situ) PMID:10958658; (Hatching:Long-pec, RNA in situ) PMID:10958658
- dachb (dachshund b): (Larval:Protruding-mouth, RNA in situ) PMID:11850192; (Hatching:Long-pec, RNA in situ) PMID:11850192
- manf (mesencephalic astrocyte-derived neurotrophic factor): (Larval:Day 5, immunohistochemistry) PMID:22898306
- def6a (DEF6 guanine nucleotide exchange factor a): (Larval:Protruding-mouth, RNA in situ) PMID:22039507
- il6st (interleukin 6 cytokine family signal transduce): (Larval:Protruding-mouth, RNA in situ) PMID:22107841
- cd74a (CD74 molecule, major histocompatibility complex, class II invariant chain a): (Larval:Protruding-mouth, RNA in situ) PMID:22210003
- fgf10a (fibroblast growth factor 10a): (Hatching:Long-pec, RNA in situ) PMID:18583612
- stm (starmaker): (Larval:Protruding-mouth, RNA in situ) PMID:14551434
- lgr6 (leucine rich repeat containing G protein-coupled receptor 6): (Hatching:Long-pec, RNA in situ) PMID:21570488; (Larval:Protruding-mouth, RNA in situ) PMID:21570488
- smpx (small muscle protein X-linked): (Larval:Day 5, immunohistochemistry) PMID:38570547
- dre-mir-182 (microRNA 182): (Hatching:Long-pec, RNA in situ) PMID:20203184
- cav1 (caveolin 1): (Larval:Protruding-mouth, RNA in situ) PMID:17550965; (Larval:Protruding-mouth, RNA in situ) PMID:17148682; 2 more
- il6 (interleukin 6 (interferon, beta 2)): (Larval:Protruding-mouth, RNA in situ) PMID:22107841
- rer1 (retention in endoplasmic reticulum sorting receptor 1): (Larval:Day 5, RNA in situ) PMID:23479743; (Larval:Protruding-mouth, RNA in situ) PMID:23479743; 1 more
- gdf6a (growth differentiation factor 6a): (Larval:Days 7-13, RNA in situ) PMID:20181601
- rab11ba (RAB11B, member RAS oncogene family, a): (Larval:Protruding-mouth, RNA in situ) PMID:31884948; (Larval:Day 4, RNA in situ) PMID:31884948
- tnfrsfa (tumor necrosis factor receptor superfamily, member a): (Hatching:Long-pec, RNA in situ) PMID:16888647
- scn1bb (sodium channel, voltage-gated, type I, beta b): (Larval:Day 5, immunohistochemistry) PMID:19020043; (Larval:Protruding-mouth, immunohistochemistry) PMID:19020043
- scn1ba (sodium channel, voltage-gated, type I, beta a): (Hatching:Long-pec, immunohistochemistry) PMID:17623064
- il6r (interleukin 6 receptor): (Larval:Protruding-mouth, RNA in situ) PMID:22107841
- ildr1b (immunoglobulin like domain containing receptor 1b): (Larval:Day 4, RNA in situ) PMID:24990150; (Hatching:Long-pec, RNA in situ) PMID:24990150; 2 more
- thraa (thyroid hormone receptor alpha a): (Larval:Protruding-mouth, RNA in situ) PMID:26802880
- ctbp2l (C-terminal binding protein 2, like): (Larval:Day 4, immunohistochemistry) PMID:21350006
- otofb (otoferlin b): (Larval:Protruding-mouth, RNA in situ) PMID:25582200; (Larval:Day 5, RNA in situ) PMID:25582200; 2 more
- atoh1c (atonal bHLH transcription factor 1c): (Larval:Days 7-13, RNA in situ) PMID:20181601
- st3gal1l (ST3 beta-galactoside alpha-2,3-sialyltransferase 1, like): (Larval:Day 5, RNA in situ) PMID:25534026
- tnfsf10 (TNF superfamily member 10): (Hatching:Long-pec, RNA in situ) PMID:16888647
- socs3a (suppressor of cytokine signaling 3a): (Larval:Day 5, RNA in situ) PMID:22855815
- rltgr (RAMP-like triterpene glycoside receptor): (Larval:Days 7-13, immunohistochemistry) PMID:29044184

Structure: anterior lateral line neuromast
Neuromast that is part of the anterior lateral line. (Also see Anatomical Atlas entry for lateral line by T. Whitfield.)
Identifier: ZFA:0001472
Synonyms: neuromast anterior
Parent terms: is a neuromast; part of anterior lateral line
